Organism: Homo sapiens
Source: ChEA3 tissue library, cervix
Content: genes co-expressed with the factor in samples of this tissue

Co-expressed genes (300):
JRKL, LPGAT1, CRKL, CTAGE15, CAPRIN2, FAR1, ATL2, FAM20B, MTERF2, ZBTB33, FAM199X, ZRANB2, RBM26, FUBP1, DCAF4L2, PRKAB2, EFCAB7, MYSM1, LRRC58, DEPDC1, RP11-562I5.1, PKN2, RBAK, FRG1GP, MYBL1,
PTAR1, ZDHHC23, CEP290, SRSF11, ZNF443, SAGE1, ELK4, HSP90B1, BPNT2, TEX15, ZC3H11A, TRMT13, ADAT2, DYRK2, LUC7L3, KITLG, MTX3, HOXD10, TLCD4-RWDD3, RAVER2, PNISR, ARGLU1, NFE2L3P1, RPS27P25, ZNF831,
TCERG1, CTAGE4, RHEBP2, FEM1B, RP11-562I5.2, CRYGS, UHMK1, PNN, BIVM, ZNF680, NRIP1, USP12, HS2ST1, RAD54B, CKMT1A, ZNF146, SKIC3, CKMT1B, USPL1, DENND11, CFHR4, NEMP1, MTERF3, VN1R83P, SUPT20H,
ZNF449, SERTAD4, RANBP6, EZH2, PRPF40A, IPPK, PURA, YOD1, CCSAP, FOXD4L5, CDC7, AC006130.4, SHOX2, ARHGAP12, EQTN, PLEKHA8, FIGN, PRKAA2, IGIP, TAS2R6P, RWDD3, ARHGAP21, TMX2P1, SSX6P, DNAJC25,
PAXBP1, RANBP3L, SAMD8, HNRNPDL, SMIM13, PLK2, PAICSP5, SH3GL2, SEC61A2, ZNF132, ROCK2, EEF1AKMT2, WWC2, RP13-492C18.2, SMAD5, GOLGA6L10, RNF169, BBX, PAICSP6, OTUD6B, ATP5F1AP10, CRYBG3, ZBTB5, CPAP, PON2,
MASTL, ZBTB41, ZNF266, ITGB3BP, NR2C1, RLIM, MTF2, PHF6, RNF217, AGL, TLCD4, ZBTB34, TTC41P, TGFBR1, ZNF749, SPAST, PAIP1P1, CEP70, VPS54, EPB41L4B, ZFP62, HMGN1, RP11-761N21.2, RP11-526D8.7, RBM25,
NBPF8, ZZZ3, CDC42P3, PRKD3, EIF2AK2, MFSD8, SOCS6, LRRC1, ARPC4-TTLL3, CTAGE3P, CIP2A, PRELID3B, SRGAP2C, RP11-266L9.3, CACUL1, PHACTR2, XPO4, CCP110, PFKFB2, PTPDC1, SSX2IP, NANP, CFHR3, ABCG2, B3GNT2,
HAUS6, U2SURP, NUF2, MSH5-SAPCD1, ZNF318, TTC13, ZMYM1, NUFIP2, ZNF12, BIVM-ERCC5, KRAS, UCHL5, HNRNPA1P16, CRY1, ACAD11, MALT1, PRPF39, VCPIP1, UBA5, ZBTB1, VN1R81P, RP3-405J10.5, MAP4K3, ZFC3H1, RO60,
TMED5, USP1, FRA10AC1, BP-2171C21.6, LIN9, GLMN, NCK1, PDE7A, LIN54, STRN, TAS2R5, PTS, THOC1, NEPNP, RP11-304F15.5, PIGK, ANKRA2, METAP1D, VN1R108P, SNAP25, ABCD3, CYB5D1, KRIT1, AP1AR, UNC5CL,
ZFP91, COQ2, RP11-157L3.11, PRP4K, RP11-777F6.3, HNRNPA3, CCDC54, RBMXL1, FBXO28, NKTR, MAGOH2P, AC008155.2, RP11-155G14.5, OR4F2P, FHIP2A, DCUN1D4, GOLGA6L9, SLC25A27, CENPU, SNRPGP4, ZNF148, UBN2, RFXAP, TPP2, CDC37L1,
GSTT2, NES, DEK, LCORL, ZBTB26, PIEZO2, LTN1, LRP6, LYPD6, TRIT1, RP4-580O19.2, FOXJ3, RP13-492C18.1, MAT2A, ZNF555, PRCD, SRSF1, DNM1L, CCNYL2, FBXO43, ZNF816-ZNF321P, KLHL31, IGHVIII-44, DDX17, HNRNPU,
RP11-474D14.2, NAE1, CTC-360J11.4, ANKRD26, FKTN, CPT1B, LGALSL, ZNF833P, FRG1FP, ANAPC4, SASS6, WDR43, CFAP97, PHTF2, MIB1, STK26, ZNF678, FZD6, POLR3G, LRRC40, STX2, KHDC4, PPWD1, TTK, SAGE4P

Transcription factor: ZNF700 (zinc finger protein 700)
